Transcription factor: ZNF568 (zinc finger protein 568)
Species: Homo sapiens
Database: ChEA3 tissue library, fibroblast
Content: genes co-expressed with the factor in samples of this tissue

Co-expressed genes (300):
PDE6A RP11-307A17.2 STRC IKZF3 ZNF442 ATP6V0D2 TRAPPC2 PTPN7 AP002962.1 SLC26A8 C1orf167 CLEC7A N4BP2L2 RP5-1000K24.2 CFAP97D1 TCF23 SPATA6L HAMP ZNF557 FAM221A PTCHD1 IYD RP11-809N15.3 FAM227A NR1I3
NOS1 SEC22B SAR1A CSNK1A1 CFAP107 CFAP221 LYL1 MDM4 PRRG4 SERPINA10 TMPRSS11BNL MDS2 MEFV TNFRSF9 FRRS1L ATP1B4 GGT6 GYG2P1 SUGT1 GP2 RSPH10B2 CR1 CYP46A1 CYP20A1 YWHAQP5
FCRL2 NLRP12 DMBT1L1 CA5A RP11-536C10.3 NYAP2 IL23R AC156455.2 CAPZA1 ARHGAP15 TRA2A LILRA6 RSPH10B TMEM105 MORN3 DNAAF1 CYP2B7P AL365202.1 TOR1AIP2 LCLAT1 C2orf81 CTCFL RP11-484L7.2 TMEM33 SPN
PRSS40A SENP7 NCMAP SFTPB WNT9B CEACAM22P SH2D3A LCN15 VSIG1 CDH17 PHACTR2 SIDT1 PRR19 FMO5 CFAP69 RASSF6 NIBAN3 PLIN5 SLC30A2 MZB1 PINLYP AC016712.1 TBC1D27P CTD-2554C21.2 RP11-362F19.2
FNIP1 CCDC30 NOS2P3 TASL ZNF713 STMND1 ZNF665 ZNF345 MTPAP STRN3 TLK1 TMC2 RP11-74M13.4 POTEC OTUD6A SEC14L4 ATP1A4 MAP1B FAM153B UBE2B CCL22 BNIP2 ZNF793 TTC16 LY9
TRPV3 MYLK3 SLC13A5 TECRL FFAR4 CRYZL1 MYO1F CHP1 EYS AAMDC FAM186A TM2D1 MTCO1P25 CDC20B ANKLE1 CRX ESR2 AGXT RP11-113D6.10 TSLIG3C C6orf62 C1orf56 SRSF6 CCDC122 SYT5
TSPYL1 ABHD1 CYP1A2 PTBP2 MIER1 PAN3 IAH1 TBL1XR1 UBE2D4 PCDHGA8 SGSM1 TERB1 ACSM2A FCAR COL28A1 CTC-281F24.3 CABP4 SLC52A1 SDCCAG8 TRAPPC3L ZNF674 RP11-624J6.2 PRXL2C NOTCH4 LILRA2
RP11-153M7.3 RPS6P20 TAF1L SLC36A2 LDHAL6CP ZC3H12D RPS6KA5 KCNK3 WDR97 SLC14A2 ZNG1A CYP4F8 PIGP CHST6 ZNF396 CTB-134H23.3 LYRM7 LSM12 CCDC169 AC110926.4 NDUFV2P1 ALDH6A1 TNFSF14 SLC60A2 LILRB1
LAMB4 RP11-454F8.2 TMEM35B ATP10B PIP4K2A PCDHA4 WBP2NL RRN3P1 KIR3DX1 SIGLEC10 CCNB3P1 PSPN SDR42E1 RBMS3 PTEN OR7E94P BNIP3P37 KLK10 ARID5B DGKB RP11-583F2.1 RAP2C RP11-515E23.1 PPP1CB CNEP1R1
OR4A14P ZDHHC8BP ETNK1 SLFN12L CFAP92 BICC1 UNC13C RAET1E CTD-2521M24.4 TMEM266 C4BPB PLA2G2D DNAJC3 ANXA13 AGBL4 CLEC4C ARL11 TVP23C GLIPR1L2 MAPK1IP1L RP11-111F16.2 SAR1B ANKRD45 RP11-15G8.1 DYNLT2B
KLRD1 SFXN2 CEACAM1 C12orf60 NXNL2 LDLRAD1 PIGR MED11 VAV1 VWA5B1 ZNF843 ZNF506 MRPS17 ACOXL HYAL4 MYO15A BNIP3P28 FCRL5 APOC1P1 Z97634.3 CRYBB2P1 CLEC3A SMIM8 DCDC1 CCDC88B
HTN1 RP11-346I3.2 WDR93 AC010287.1 PRR27 ABO LRMDA ZNF662 KLC3 CIROZ PSME2P2 ACKR2 NPFFR1 CCDC200 SKP1 RAP2B RP11-466F5.6 RPL5P8 SLC71A3P C6orf163 RO60 NAPG NSRP1P1 FAM9B GIPR
